# Toll Like Receptor 7/8 (TLR7/8) Cascade

Organism: Homo sapiens
Source: Harmonizome dataset Reactome Pathways 2024
Set type: pathway
Association: protein-pathway associations from curated pathways
Measurement: association by literature curation

Genes (106):
- SKP1 (S-phase kinase associated protein 1)
- TNIP2 (TNFAIP3 interacting protein 2)
- MAPKAPK2 (MAPK activated protein kinase 2)
- RPS6KA3 (ribosomal protein S6 kinase A3)
- CREB1 (cAMP responsive element binding protein 1)
- NFKBIA (NFKB inhibitor alpha)
- PPP2CB (protein phosphatase 2 catalytic subunit beta)
- CHUK (component of inhibitor of nuclear factor kappa B kinase complex)
- ALPK1 (alpha kinase 1)
- MAP2K7 (mitogen-activated protein kinase kinase 7)
- ELK1 (ETS transcription factor ELK1)
- PPP2CA (protein phosphatase 2 catalytic subunit alpha)
- PELI3 (pellino E3 ubiquitin protein ligase family member 3)
- DUSP7 (dual specificity phosphatase 7)
- IRF5 (interferon regulatory factor 5)
- BTRC (beta-transducin repeat containing E3 ubiquitin protein ligase)
- S100B (S100 calcium binding protein B)
- MAP2K1 (mitogen-activated protein kinase kinase 1)
- PPP2R5D (protein phosphatase 2 regulatory subunit B'delta)
- MEF2C (myocyte enhancer factor 2C)
- HMGB1 (high mobility group box 1)
- MAPK7 (mitogen-activated protein kinase 7)
- RPS6KA1 (ribosomal protein S6 kinase A1)
- MAP3K7 (mitogen-activated protein kinase kinase kinase 7)
- USP14 (ubiquitin specific peptidase 14)
- MYD88 (MYD88 innate immune signal transduction adaptor)
- N4BP1 (NEDD4 binding protein 1)
- FOS (Fos proto-oncogene, AP-1 transcription factor subunit)
- ATF1 (activating transcription factor 1)
- APP (amyloid beta precursor protein)
- TAB2 (TGF-beta activated kinase 1 (MAP3K7) binding protein 2)
- PELI1 (pellino E3 ubiquitin protein ligase 1)
- TASL (TLR adaptor interacting with endolysosomal SLC15A4)
- TLR9 (toll like receptor 9)
- CASP8 (caspase 8)
- MAP2K4 (mitogen-activated protein kinase kinase 4)
- NFKB1 (nuclear factor kappa B subunit 1)
- TLR4 (toll like receptor 4)
- MAPK10 (mitogen-activated protein kinase 10)
- IRAK2 (interleukin 1 receptor associated kinase 2)
- PPP2R1B (protein phosphatase 2 scaffold subunit Abeta)
- NOD2 (nucleotide binding oligomerization domain containing 2)
- CUL1 (cullin 1)
- MAPK14 (mitogen-activated protein kinase 14)
- NOD1 (nucleotide binding oligomerization domain containing 1)
- JUN (Jun proto-oncogene, AP-1 transcription factor subunit)
- TLR7 (toll like receptor 7)
- MAP3K8 (mitogen-activated protein kinase kinase kinase 8)
- RIPK2 (receptor interacting serine/threonine kinase 2)
- IRF7 (interferon regulatory factor 7)
- USP18 (ubiquitin specific peptidase 18)
- ATF2 (activating transcription factor 2)
- TAB3 (TGF-beta activated kinase 1 (MAP3K7) binding protein 3)
- LY96 (lymphocyte antigen 96)
- TLR8 (toll like receptor 8)
- MAPK3 (mitogen-activated protein kinase 3)
- NLRX1 (NLR family member X1)
- MAP2K3 (mitogen-activated protein kinase kinase 3)
- TICAM2 (TIR domain containing adaptor molecule 2)
- MAPK1 (mitogen-activated protein kinase 1)
- UBC (ubiquitin C)
- UBB (ubiquitin B)
- VRK3 (VRK serine/threonine kinase 3)
- MAPK8 (mitogen-activated protein kinase 8)
- RPS6KA5 (ribosomal protein S6 kinase A5)
- TICAM1 (TIR domain containing adaptor molecule 1)
- LRRC14 (leucine rich repeat containing 14)
- IRAK4 (interleukin 1 receptor associated kinase 4)
- NFKBIB (NFKB inhibitor beta)
- MEF2A (myocyte enhancer factor 2A)
- TRAF2 (TNF receptor associated factor 2)
- NKIRAS1 (NFKB inhibitor interacting Ras like 1)
- ECSIT (ECSIT signaling integrator)
- MAPK9 (mitogen-activated protein kinase 9)
- S100A12 (S100 calcium binding protein A12)
- DUSP3 (dual specificity phosphatase 3)
- MAPK11 (mitogen-activated protein kinase 11)
- DUSP6 (dual specificity phosphatase 6)
- MAP3K1 (mitogen-activated protein kinase kinase kinase 1)
- DUSP4 (dual specificity phosphatase 4)
- NLRC5 (NLR family CARD domain containing 5)
- NFKB2 (nuclear factor kappa B subunit 2)
- UBE2V1 (ubiquitin conjugating enzyme E2 V1)
- NKIRAS2 (NFKB inhibitor interacting Ras like 2)
- IKBIP (IKBKB interacting protein)
- IKBKB (inhibitor of nuclear factor kappa B kinase subunit beta)
- RPS6KA2 (ribosomal protein S6 kinase A2)
- FBXW11 (F-box and WD repeat domain containing 11)
- IKBKG (inhibitor of nuclear factor kappa B kinase regulatory subunit gamma)
- SLC15A4 (solute carrier family 15 member 4)
- MAPKAPK3 (MAPK activated protein kinase 3)
- CD14 (CD14 molecule)
- PELI2 (pellino E3 ubiquitin protein ligase family member 2)
- TP53 (tumor protein p53)
- PPP2R1A (protein phosphatase 2 scaffold subunit Aalpha)
- TAB1 (TGF-beta activated kinase 1 (MAP3K7) binding protein 1)
- UBA52 (ubiquitin A-52 residue ribosomal protein fusion product 1)
- RPS27A (ribosomal protein S27a)
- IRAK1 (interleukin 1 receptor associated kinase 1)
- TIFA (TRAF interacting protein with forkhead associated domain)
- AGER (advanced glycosylation end-product specific receptor)
- UBE2N (ubiquitin conjugating enzyme E2 N)
- SAA1 (serum amyloid A1)
- MAP2K6 (mitogen-activated protein kinase kinase 6)
- TRAF6 (TNF receptor associated factor 6)
- RELA (RELA proto-oncogene, NF-kB subunit)

Link: https://reactome.org/PathwayBrowser/#/R-HSA-168181
